Organism: Homo sapiens
Source: Harmonizome dataset GO Biological Process Annotations 2025
Set type: biological process
Association: gene-biological process associations from curated gene annotations
Measurement: association by literature curation

Genes (18):
- UGDH (UDP-glucose 6-dehydrogenase)
- B3GALT6 (beta-1,3-galactosyltransferase 6)
- XYLT2 (xylosyltransferase 2)
- B3GAT3 (beta-1,3-glucuronyltransferase 3)
- XYLT1 (xylosyltransferase 1)
- SLC35D2 (solute carrier family 35 member D2)
- NDST1 (N-deacetylase and N-sulfotransferase 1)
- NDST2 (N-deacetylase and N-sulfotransferase 2)
- GLCE (glucuronic acid epimerase)
- EXT1 (exostosin glycosyltransferase 1)
- EXTL1 (exostosin like glycosyltransferase 1)
- NDST3 (N-deacetylase and N-sulfotransferase 3)
- NDST4 (N-deacetylase and N-sulfotransferase 4)
- EXTL3 (exostosin like glycosyltransferase 3)
- CSGALNACT1 (chondroitin sulfate N-acetylgalactosaminyltransferase 1)
- HS3ST3B1 (heparan sulfate-glucosamine 3-sulfotransferase 3B1)
- HS2ST1 (heparan sulfate 2-O-sulfotransferase 1)
- EXT2 (exostosin glycosyltransferase 2)

Gene set: heparan sulfate proteoglycan biosynthetic process
The chemical reactions and pathways resulting in the formation of the heparan sulfate proteoglycan, a glycosaminoglycan with repeat unit consisting of alternating alpha-(1->4)-linked hexuronic acid and glucosamine residues; the former are a mixture of sulfated and nonsulfated D-glucuronic acid and L-iduronic acid; the L-iduronic acid is either sulfated or acetylated on its amino group as well as being sulfated on one of its hydroxyl groups; heparan sulfate chains are covalently linked to peptidyl-serine by a glycosidic attachment through the trisaccharide galactosyl-galactosyl-xylosyl to serine residues. (Gene Ontology, GO_0015012)
Link: http://amigo.geneontology.org/amigo/term/GO:0015012
